# abnormal amino acid level

Organism: Mus musculus
Source: Mouse Genome Informatics, Mammalian Phenotype annotations of single-gene genotypes
Further genes annotated only to more specific terms: 532

any anomaly in the amount of a carboxylic acid containing one or more amino groups (-NH2) and a carboxyl (-COOH) group

Genes whose perturbation gives this phenotype (35):
- Gnmt (glycine N-methyltransferase): Gnmt<tm1Cwa>/Gnmt<tm1Cwa> PMID:16779654
- Mtrr (5-methyltetrahydrofolate-homocysteine methyltransferase reductase): Mtrr<Gt(XG334)Byg>/Mtrr<Gt(XG334)Byg> PMID:17369066
- Tdo2 (tryptophan 2,3-dioxygenase): Tdo2<tm1Tnak>/Tdo2<tm1Tnak> PMID:19323847
- Pank1 (pantothenate kinase 1): Pank1<tm1.1Suja>/Pank1<tm1.1Suja> PMID:20559429
- Lpar1 (lysophosphatidic acid receptor 1): Lpar1<tm1Mcox>/Lpar1<tm1Mcox> PMID:14697676
- Acadvl (acyl-Coenzyme A dehydrogenase, very long chain): Acadvl<tm1Vje>/Acadvl<tm1Vje> PMID:15025677; Acadvl<tm1Vje>/Acadvl<+> PMID:15025677; Acadvl<tm1Vje>/Acadvl<tm1Vje> PMID:16199475
- Aldh7a1 (aldehyde dehydrogenase family 7, member A1): Aldh7a1<tm1d(EUCOMM)Hmgu>/Aldh7a1<tm1d(EUCOMM)Hmgu> PMID:32969477
- Maf1 (MAF1 homolog, negative regulator of RNA polymerase III): Maf1<tm1.1Lnh>/Maf1<tm1.1Lnh> PMID:25934505
- Pah (phenylalanine hydroxylase): Pah<em1Skym>/Pah<em1Skym> PMID:33790381
- Hip1 (huntingtin interacting protein 1): Hip1<tm5.1(HIP1)Tsr>/Hip1<tm5.1(HIP1)Tsr> PMID:30224518
- Fah (fumarylacetoacetate hydrolase): Fah<tm1Mgo>/Fah<tm1Mgo> PMID:7545495
- Gpt2 (glutamic pyruvate transaminase (alanine aminotransferase) 2): Gpt2<tm1a(KOMP)Wtsi>/Gpt2<tm1a(KOMP)Wtsi> PMID:27601654
- Slc46a1 (solute carrier family 46, member 1): Slc46a1<tm1Hija>/Slc46a1<tm1Hija> PMID:19204075
- Slc38a3 (solute carrier family 38, member 3): Slc38a3<m1Ingm>/Slc38a3<m1Ingm> PMID:26490457
- Slc16a10 (solute carrier family 16 (monocarboxylic acid transporters), member 10): Slc16a10<m1Ingm>/Slc16a10<m1Ingm> PMID:23045339
- Mthfd1 (methylenetetrahydrofolate dehydrogenase (NADP+ dependent), methenyltetrahydrofolate cyclohydrolase, formyltetrahydrofolate synthase): Mthfd1<Gt(XB175)Byg>/Mthfd1<+> PMID:19033438
- Otc (ornithine transcarbamylase): Otc<spf>/Otc<spf> PMID:1575747; Otc<spf>/Y PMID:7828023; Otc<spf-J>/Y PMID:25647322
- Bckdk (branched chain ketoacid dehydrogenase kinase): Bckdk<Gt(VICT48)710Lex>/Bckdk<Gt(VICT48)710Lex> PMID:16875466; Bckdk<Gt(OST79912)Lex>/Bckdk<Gt(OST79912)Lex> PMID:27912058
- Gjb6 (gap junction protein, beta 6): Gjb6<tm1Kwi>/Gjb6<tm1Kwi> PMID:17400755
- Hcfc1 (host cell factor C1): Hcfc1<em1Poche>/Y PMID:35013307
- Slc22a4 (solute carrier family 22 (organic cation transporter), member 4): Slc22a4<tm1Atsu>/Slc22a4<tm1Atsu> PMID:20224991
- Aldh1l2 (aldehyde dehydrogenase 1 family, member L2): Aldh1l2<tm2e(KOMP)Wtsi>/Aldh1l2<tm2e(KOMP)Wtsi> PMID:33168096
- Cbs (cystathionine beta-synthase): Cbs<tm1Unc>/Cbs<tm1Unc> PMID:15887121
- Rgn (regucalcin): Rgn<tm1Aish>/Y PMID:16585534
- Cltrn (collectrin, amino acid transport regulator): Cltrn<tm1Thu>/Y PMID:19246514
- Slc43a2 (solute carrier family 43, member 2): Slc43a2<Gt(258C1)Cmhd>/Slc43a2<Gt(258C1)Cmhd> PMID:25480797
- Slc25a13 (solute carrier family 25 (mitochondrial carrier, adenine nucleotide translocator), member 13): Slc25a13<tm1Lct>/Slc25a13<tm1Lct> PMID:14701727; Slc25a13<tm1Lct>/Slc25a13<+> PMID:14701727
- Ddah1 (dimethylarginine dimethylaminohydrolase 1): Ddah1<tm1.1Yjch>/Ddah1<tm1.1Yjch> PMID:21493890; Ddah1<tm1.1Geno>/Ddah1<tm1.1Geno> PMID:25910799
- Atg5 (autophagy related 5): Atg5<tm1Nmz>/Atg5<tm1Nmz> PMID:15525940
- Slc7a10 (solute carrier family 7 (cationic amino acid transporter, y+ system), member 10): Slc7a10<tm1Dgen>/Slc7a10<tm1Dgen> PMID:17432963
- Pdxp (pyridoxal (pyridoxine, vitamin B6) phosphatase): Pdxp<tm1.2Ango>/Pdxp<tm1.2Ango> PMID:30327125
- Aldh5a1 (aldhehyde dehydrogenase family 5, subfamily A1): Aldh5a1<tm1Kmg>/Aldh5a1<tm1Kmg> PMID:15262267
- L2hgdh (L-2-hydroxyglutarate dehydrogenase): L2hgdh<Gt(DC0625)Wtsi>/L2hgdh<Gt(DC0625)Wtsi> PMID:25763823
- Gamt (guanidinoacetate methyltransferase): Gamt<tm1Isb>/Gamt<tm1Isb> PMID:15028668
- Pycr2 (pyrroline-5-carboxylate reductase family, member 2): Pycr2<tm1.1Brre>/Pycr2<tm1.1Brre> PMID:32330411

Identifier: MP:0005332
Parent terms: is a abnormal homeostasis
Child terms with annotated genes: abnormal circulating amino acid level (477); abnormal thyroxine level (62); abnormal triiodothyronine level (35); abnormal urine amino acid level (57); increased amino acid level (83); decreased amino acid level (94); abnormal proline level (6); abnormal cysteine level (9); abnormal taurine level (14); abnormal methionine level (10); abnormal ornithine level (7); abnormal glycine level (14); abnormal arginine level (11); abnormal hydroxyproline level (9); abnormal cystathionine level (4); abnormal serine level (8); abnormal phenylalanine level (14); abnormal threonine level (5); abnormal glutamine level (16); abnormal isoleucine level (1); abnormal lysine level (7); abnormal valine level (2); abnormal beta-alanine level (1); abnormal gamma-aminobutyric acid level (11); abnormal glutamic acid level (16); abnormal aspartic acid level (5); abnormal leucine level (3); abnormal alanine level (11)
